GO term: potassium channel activity
Species: Rattus norvegicus
Database: Gene Ontology annotations
Description: Enables the energy-independent facilitated diffusion of a potassium ion through a transmembrane aqueous pore or channel.
Identifier: GO:0005267
Parent terms: is a monoatomic cation channel activity; is a potassium ion transmembrane transporter activity
Child terms with annotated genes: intracellular sodium-activated potassium channel activity (2); voltage-gated potassium channel activity (98); calcium-activated potassium channel activity (11); kainate selective glutamate receptor activity (6); potassium ion leak channel activity (14); mitochondrial ATP-gated potassium channel activity (1); chloride-activated potassium channel activity (2); mechanosensitive potassium channel activity (3)
Aspect: molecular function
Evidence codes: IBA biological aspect of ancestor; IDA direct assay; IEA electronic annotation; ISO sequence orthology; ISS sequence or structural similarity; TAS traceable author statement

Genes annotated directly (26):
- Abcc8 (ATP binding cassette subfamily C member 8): enables, ISS; IEA; ISO
- Abcc9 (ATP binding cassette subfamily C member 9): contributes to, IBA; ISO | enables, ISO
- Aqp1 (aquaporin 1): enables, ISS; ISO
- Fxyd4 (FXYD domain-containing ion transport regulator 4): enables, IDA PMID:7597086
- Hcn4 (hyperpolarization activated cyclic nucleotide-gated potassium channel 4): enables, TAS PMID:12786975
- Kcna4 (potassium voltage-gated channel subfamily A member 4): enables, IDA PMID:2384173
- Kcnd2 (potassium voltage-gated channel subfamily D member 2): enables, IDA PMID:10325948; IDA PMID:12403671
- Kcnd3 (potassium voltage-gated channel subfamily D member 3): enables, IDA PMID:10325948
- Kcnh2 (potassium voltage-gated channel subfamily H member 2): enables, IDA PMID:11804849
- Kcnh6 (potassium voltage-gated channel subfamily H member 6): enables, TAS PMID:9390998
- Kcnh7 (potassium voltage-gated channel subfamily H member 7): enables, IDA PMID:9390998
- Kcnk1 (potassium two pore domain channel subfamily K member 1): enables, IEA; ISS; ISO
- Kcnk10 (potassium two pore domain channel subfamily K member 10): enables, IDA PMID:10747911; IEA
- Kcnk13 (potassium two pore domain channel subfamily K member 13): enables, IDA PMID:11060316; IEA; ISO
- Kcnk4 (potassium two pore domain channel subfamily K member 4): enables, IDA PMID:11374070; IDA PMID:15677687; IEA; ISO
- Kcnk6 (potassium two pore domain channel subfamily K member 6): enables, IDA PMID:10887187; IDA PMID:28381826; IEA; ISO
- Kcnmb2 (potassium calcium-activated channel subfamily M regulatory beta subunit 2): enables, IDA PMID:12454985; IEA
- Kcnq1 (potassium voltage-gated channel subfamily Q member 1): enables, IDA PMID:11804849
- Kcnq4 (potassium voltage-gated channel subfamily Q member 4): enables, IDA PMID:17021181; IEA
- Kcnt1 (potassium sodium-activated channel subfamily T member 1): enables, IDA PMID:12628167
- Kcnt2 (potassium sodium-activated channel subfamily T member 2): enables, IDA PMID:14684870
- Kcnu1 (potassium calcium-activated channel subfamily U member 1): enables, IBA; IEA; ISO
- Kcnv1 (potassium voltage-gated channel modifier subfamily V member 1): enables, IDA PMID:9169526
- Tmem175 (transmembrane protein 175): enables, IEA; ISS; ISO
- Tmem38a (transmembrane protein 38a): enables, IEA; ISS; IBA; ISO
- Tmem38b (transmembrane protein 38B): enables, IEA; ISS; IBA

Genes annotated directly: enables, IEA (6):
Kcnq5, Kcnk2, Kcnk3, Kcnk15, Kcnk7, Kcnk18

Genes annotated directly: enables, IEA; ISO (9):
- Kcnj13 (potassium inwardly-rectifying channel, subfamily J, member 13)
- Kcnk12 (potassium two pore domain channel subfamily K member 12)
- Kcnk16 (potassium two pore domain channel subfamily K member 16)
- Kcnk5 (potassium two pore domain channel subfamily K member 5)
- Kcnk9 (potassium two pore domain channel subfamily K member 9)
- Kcnq2 (potassium voltage-gated channel subfamily Q member 2)
- Kcnq3 (potassium voltage-gated channel subfamily Q member 3)
- Mcoln3 (mucolipin TRP cation channel 3)
- Trpm5 (transient receptor potential cation channel, subfamily M, member 5)

Genes annotated directly: enables, ISO (10):
Lrrc52, Clns1a, Kcnn4, Kcnma1, Kcnj15, Mcoln1, Kcnj1, Kcnj10, Kcnj6, P2rx7

Complexes and other annotated entities (2):
- Inward rectifying potassium channel complex, Kir6.2-SUR2A: enables, IDA PMID:8630239
- Inward rectifying potassium channel complex, Kir6.2-SUR2B: enables, IDA PMID:8630239

Further genes annotated to more specific terms (72):
Ccdc51, Cnga2, Gria2, Grik1, Grik2, Grik3, Grik4, Grik5, Hcn1, Hcn2, Hcn3, Kcna1, Kcna10, Kcna2, Kcna3, Kcna5, Kcna6, Kcna7, Kcnab1, Kcnab2, Kcnab3, Kcnb1, Kcnb2, Kcnc1, Kcnc2,
Kcnc3, Kcnc4, Kcnd1, Kcne1, Kcne2, Kcne3, Kcne4, Kcne5, Kcnf1, Kcng1, Kcng2, Kcng3, Kcng4, Kcnh1, Kcnh3, Kcnh4, Kcnh5, Kcnh8, Kcnip2, Kcnj11, Kcnj12, Kcnj14, Kcnj16, Kcnj2, Kcnj3,
Kcnj4, Kcnj5, Kcnj8, Kcnj9, Kcnmb1, Kcnmb3, Kcnmb4, Kcnn1, Kcnn2, Kcnn3, Kcns1, Kcns2, Kcns3, Kcnv2, Lrg1, Lrrc26, Lrrc38, Lrrc55, Pkd2l1, Scn2b, Snap25, Tmem43
